Pathway: Bile Acid Indirect Signalling Pathway
Species: Mus musculus
Database: SMPDB, Enrichment Map gene sets
Identifier: SMP0086851
Note: members projected from human orthologs

Genes (8):
Fgfr3, Fgfr1, Fgfr2, Klb, Slc10a2, Nr1h4, Fgfr4, Fgf15
